Organism: Xenopus tropicalis
Source: Gene Ontology annotations
Aspect: molecular function
Evidence codes: IBA biological aspect of ancestor; IEA electronic annotation

Genes annotated directly (3):
- dguok: enables, IEA; IBA
- dck: enables, IEA
- dck.2: enables, IEA

GO term: deoxyguanosine kinase activity
Catalysis of the reaction: 2'-deoxyguanosine + ATP = ADP + dGMP + 2 H+.
Identifier: GO:0004138
Parent terms: is a deoxynucleoside kinase activity
